# 20032505-TableS4

Organism: Homo sapiens
Source: Harmonizome dataset GeneSigDB Published Gene Signatures
Set type: PubMedID
Association: gene-PubMedID associations by PubMedID of publication reporting gene signature
Measurement: association by data aggregation

Genes (35):
GLUL, ACAA1, KLRK1, MEIS1, DNTT, VDR, MYO18A, S100A10, PTPRC, MBNL1, XBP1, PLXNC1, TES, PCDHGC5, GOLGA3, CAPG, DESI2, SAP18, RASA1, PTPN6, WDR18, RHOBTB3, BLK, MME, GUCY1A1,
CD44, ELF1, ADAM10, ACVR2A, ANXA2P2, MPP1, DAD1, LY75, DNAJB6, FKBP5

Study: PMID:20032505
Link: http://genesigdb.org/genesigdb/signaturedetail.jsp?signatureId=20032505-TableS4
